Organism: Drosophila melanogaster
Source: FlyEnrichr library GO Biological Process 2018
Set type: genes annotated to a Gene Ontology biological process

Genes (14):
brk, BthD, exd, fra, hth, mew, NetB, rho, robo1, robo2, Scr, sli, spi, unc-5

Set: salivary gland boundary specification (GO:0007432)
